VEGF Receptor 2 Kinase Inhibitor IV
Homo sapiens, DSigDB

Evidence: kinase inhibitor profiling, RBC panel

Targets (1):
- FLT3 (fms related receptor tyrosine kinase 3): 11.11% of control activity at 0.5uM
